DIAPH3-AS1
Homo sapiens, Enrichr library lncHUB lncRNA Co-Expression

Set type: genes whose expression correlates most with the named gene across public RNA-seq samples
Resource: https://amp.pharm.mssm.edu/lnchub/

Genes (100):
- RBL1 (RB transcriptional corepressor like 1)
- CENPI (centromere protein I)
- DIAPH3 (diaphanous related formin 3)
- MCM8 (minichromosome maintenance 8 homologous recombination repair factor)
- TTF2 (transcription termination factor 2)
- E2F8 (E2F transcription factor 8)
- HASPIN (histone H3 associated protein kinase)
- STIL (STIL centriolar assembly protein)
- DEPDC1 (DEP domain containing 1)
- BUB1 (BUB1 mitotic checkpoint serine/threonine kinase)
- KIF14 (kinesin family member 14)
- SGO2 (shugoshin 2)
- CENPL (centromere protein L)
- BUB1B (BUB1 mitotic checkpoint serine/threonine kinase B)
- NCBP1 (nuclear cap binding protein subunit 1)
- NCAPH (non-SMC condensin I complex subunit H)
- IPO5 (importin 5)
- PRKDC (protein kinase, DNA-activated, catalytic subunit)
- POLQ (DNA polymerase theta)
- CDCA2 (cell division cycle associated 2)
- MKI67 (marker of proliferation Ki-67)
- NUP205 (nucleoporin 205)
- CKAP2L (cytoskeleton associated protein 2L)
- ASPM (assembly factor for spindle microtubules)
- NEK2 (NIMA related kinase 2)
- PRPF40A (pre-mRNA processing factor 40A)
- LIN9 (lin-9 DREAM MuvB core complex component)
- NUP155 (nucleoporin 155)
- KIF4B (kinesin family member 4B)
- POLA1 (DNA polymerase alpha 1, catalytic subunit)
- PLK4 (polo like kinase 4)
- EXO1 (exonuclease 1)
- CHEK1 (checkpoint kinase 1)
- MELK (maternal embryonic leucine zipper kinase)
- FANCD2OS (FANCD2 opposite strand)
- GTSE1 (G2 and S-phase expressed 1)
- WDR43 (WD repeat domain 43)
- BRIP1 (BRCA1 interacting DNA helicase 1)
- NCAPG (non-SMC condensin I complex subunit G)
- CIP2A (cellular inhibitor of PP2A)
- KNL1 (kinetochore scaffold 1)
- SHCBP1 (SHC binding and spindle associated 1)
- MCM10 (minichromosome maintenance 10 replication initiation factor)
- ANAPC1 (anaphase promoting complex subunit 1)
- DTL (denticleless E3 ubiquitin protein ligase adapter)
- XPO4 (exportin 4)
- AURKA (aurora kinase A)
- ARHGAP11A (Rho GTPase activating protein 11A)
- CCNA2 (cyclin A2)
- KIF11 (kinesin family member 11)
- CLSPN (claspin)
- DLGAP5 (DLG associated protein 5)
- NCAPG2 (non-SMC condensin II complex subunit G2)
- ECT2 (epithelial cell transforming 2)
- GART (phosphoribosylglycinamide formyltransferase, phosphoribosylglycinamide synthetase, phosphoribosylaminoimidazole synthetase)
- NDC1 (NDC1 transmembrane nucleoporin)
- DDIAS (DNA damage induced apoptosis suppressor)
- SMC2 (structural maintenance of chromosomes 2)
- MAD2L1 (mitotic arrest deficient 2 like 1)
- KIF15 (kinesin family member 15)
- PLK1 (polo like kinase 1)
- HMMR (hyaluronan mediated motility receptor)
- ANLN (anillin, actin binding protein)
- MMS22L (MMS22 like, DNA repair protein)
- SKA3 (spindle and kinetochore associated complex subunit 3)
- ESCO2 (establishment of sister chromatid cohesion N-acetyltransferase 2)
- RACGAP1 (Rac GTPase activating protein 1)
- PBK (PDZ binding kinase)
- SMC1A (structural maintenance of chromosomes 1A)
- E2F7 (E2F transcription factor 7)
- ZWILCH (zwilch kinetochore protein)
- KIF23 (kinesin family member 23)
- CENPE (centromere protein E)
- PATL1 (PAT1 homolog 1, processing body mRNA decay factor)
- IQGAP3 (IQ motif containing GTPase activating protein 3)
- RRM2 (ribonucleotide reductase regulatory subunit M2)
- KIF18A (kinesin family member 18A)
- INCENP (inner centromere protein)
- DDX21 (DExD-box helicase 21)
- RFC3 (replication factor C subunit 3)
- CKAP2 (cytoskeleton associated protein 2)
- URB2 (URB2 ribosome biogenesis homolog)
- BRCA2 (BRCA2 DNA repair associated)
- CENPF (centromere protein F)
- ATAD2 (ATPase family AAA domain containing 2)
- TTK (TTK protein kinase)
- BRCA1 (BRCA1 DNA repair associated)
- DNA2 (DNA replication helicase/nuclease 2)
- CEP55 (centrosomal protein 55)
- PRC1 (protein regulator of cytokinesis 1)
- SGO1 (shugoshin 1)
- SRPK1 (SRSF protein kinase 1)
- BORA (BORA aurora kinase A activator)
- IARS1 (isoleucyl-tRNA synthetase 1)
- NAA15 (N-alpha-acetyltransferase 15, NatA auxiliary subunit)
- MASTL (microtubule associated serine/threonine kinase like)
- KIF20B (kinesin family member 20B)
- TPX2 (TPX2 microtubule nucleation factor)
- KIF4A (kinesin family member 4A)
- FANCB (FA complementation group B)
